Organism: Homo sapiens
Source: Harmonizome dataset GeneRIF Biological Term Annotations
Set type: biological term
Association: gene-biological term associations from literature-supported statements describing functions of genes
Measurement: association by literature curation

Genes (7):
- CYP2D6 (cytochrome P450 family 2 subfamily D member 6 (gene/pseudogene))
- SYP (synaptophysin)
- NCAM1 (neural cell adhesion molecule 1)
- HLA-B (major histocompatibility complex, class I, B)
- ERCC2 (ERCC excision repair 2, TFIIH core complex helicase subunit)
- ERCC3 (ERCC excision repair 3, TFIIH core complex helicase subunit)
- CHGA (chromogranin A)

Gene list: phenotypespecific
